Organism: Homo sapiens
Source: Enrichr library Rummagene signatures
Set type: gene sets mined from supplementary tables of open-access papers
Resource: https://rummagene.com/

Labelled up (24):
- STARD4 (StAR related lipid transfer domain containing 4)
- ARFGAP3 (ARF GTPase activating protein 3)
- TSC22D3 (TSC22 domain family member 3)
- SEC24D (SEC24 homolog D, COPII component)
- PCK1 (phosphoenolpyruvate carboxykinase 1)
- SEC24A (SEC24 homolog A, COPII component)
- HBEGF (heparin binding EGF like growth factor)
- NUB1 (negative regulator of ubiquitin like proteins 1)
- PTBP3 (polypyrimidine tract binding protein 3)
- ELOVL5 (ELOVL fatty acid elongase 5)
- DDIT3 (DNA damage inducible transcript 3)
- CCNG2 (cyclin G2)
- MSMO1 (methylsterol monooxygenase 1)
- UBE2B (ubiquitin conjugating enzyme E2 B)
- MB21D2 (Mab-21 domain containing 2)
- HMGCS1 (3-hydroxy-3-methylglutaryl-CoA synthase 1)
- TPD52 (tumor protein D52)
- FBXO32 (F-box protein 32)
- INO80C (INO80 complex subunit C)
- CLDN12 (claudin 12)
- RAP2C (RAP2C, member of RAS oncogene family)
- PTP4A1 (protein tyrosine phosphatase 4A1)
- GSKIP (GSK3B interacting protein)
- SLC35A3 (solute carrier family 35 member A3)

Set: PMC7553275-ppat.1008851.s008.xlsx-UP Ehec Genes overlap-Common To Jejunum Ileum And Colon
Study: PMC7553275
